Gene list: PMC8020666-pnas.2015855118.sd07.xlsx-ape DE NC4-List Of Genes Up-Regulated In Apes As Compared To AAMs At Baseline Using Cells Tha Have Been In Culture With No Treatment For 4 Hours
Species: Homo sapiens
Database: Enrichr library Rummagene signatures
Study: PMC8020666
Set type: gene sets mined from supplementary tables of open-access papers
Resource: https://rummagene.com/

Labelled up (458):
ABCB8 ABHD10 ACBD6 ACOX1 ACRBP ADAM22 ADAM28 ADAMTS1 ADAMTSL2 ADARB1 ADAT1 ADGRA2 ADGRB1 ADM ADSS2 AGAP3 AMIGO2 AMOTL1 AMPH ANKMY1 ANKRA2 AOC2 AOC3 AP1G2 AP1M2
ARHGEF9 ASB16 ASGR1 ASIC1 ATG16L2 ATL1 ATN1 ATP2B2 ATP5MF AUH AVL9 B3GALT2 B4GALT1 BCO2 BCR BEGAIN BEND2 BRD3OS BRICD5 C1QTNF3 C8orf44-SGK3 CA13 CACNA1C CADM4 CAMKK1
CAPS2 CARNS1 CATSPER1 CBFA2T2 CBFA2T3 CBLN3 CCDC110 CCDC146 CCDC170 CCDC78 CCDC81 CCDC92 CCNK CD300E CD302 CDC40 CDHR1 CDK10 CDK3 CDK5RAP3 CDRT4 CEACAM19 CEBPZOS CENPH CERS4
CFAP70 CFH CHKB CHL1 CHURC1-FNTB CKAP2 CLDN9 CLSTN3 CMTR2 CNEP1R1 CNKSR2 COG4 COL13A1 COL19A1 COL1A1 COLQ COQ7 COX11 COX15 CPA5 CPNE3 CRHBP CTDSPL CUBN CUZD1
CYB561 CYB561D1 CYCS DCK DGKQ DHTKD1 DKK3 DLEU7 DLG4 DLG5 DLGAP2 DOCK9 DPH5 DSC2 DUOX1 DUOX2 EBF4 ECHDC2 EFCAB3 EFNA3 EFNA4 EHMT1 EIF2AK1 ELF3 ELOVL6
ENPP3 EPHB6 ERBIN EYA1 F11R FADS3 FAM186B FAM199X FAM221A FAM8A1 FBXL15 FCHO1 FCHSD2 FGFR2 FHIT FKBP7 FNTA FNTB FOLR2 FOLR3 FPGT FPGT-TNNI3K FRA10AC1 FRMD3 FXYD6
FXYD6P3 FYN GABRR2 GALNT10 GALNT14 GAPT GASK1B GBGT1 GCH1 GCHFR GEMIN6 GHRL GIMAP4 GIPC1 GLIS2 GNGT2 GOLPH3L GPR19 GPX3 GRID2IP GRIK1 GRM2 GTF3C5 HAUS3 HAUS4
HDAC7 HKDC1 HMGN2 HOOK2 HOXB3 HPCAL4 HPGD HSD17B3 HSF4 HSPG2 ICMT IFT27 IGFBP3 IGSF9B IL17RB IL17RC INO80E INSC INSL3 INTS14 INTS4 INVS IRAG1 ITGA3 ITGA7
ITLN1 ITLN2 JHY JKAMP KCNMB3 KCNN4 KIAA0825 KIF21A KIFC3 KLHL8 KRCC1 KRI1 KRT86 KRTCAP3 KY LAMP5 LARGE2 LDHAL6A LDHAL6B LEPR LGALS2 LGALS8 LGALSL LGR6 LMO7
LOXL2 LPIN2 LRFN1 LRRC25 LRRN2 LTBP3 LYG1 LYZ MAK MAP2K4 MBD4 MCCC2 MCM3 MCM5 MEI1 MEST METTL17 METTL8 MGAM2 MIB2 MINAR1 MLH1 MORC4 MPPE1 MRE11
MRPL58 MSANTD3 MSANTD3-TMEFF1 MSRB2 MTERF1 MTFR1L MTHFS MYCBPAP MYH11 MYO15A MZF1 N4BP2L2 NAA40 NADSYN1 NCEH1 NCMAP NDOR1 NDRG3 NECAB2 NINJ2 NIPSNAP1 NLRP1 NODAL NOL4L NRIP2
NUP43 OAZ2 OMA1 ORC2 OSBP2 OSBPL3 OSBPL5 OSBPL8 OSCAR OTOF OXLD1 OXTR P2RX1 PABIR3 PABPN1L PACSIN1 PARVG PCNP PCNX1 PCSK7 PDCD4 PDE4DIP PDE7A PDGFB PDK3
PEX11B PEX2 PHC2 PHF20 PHLDB2 PHYKPL PICK1 PIDD1 PIGB PIK3C3 PIWIL2 PKP4 PLEKHA7 PLEKHB1 PLIN4 PLXDC2 PLXND1 POGK POMC PPIF PPP1R3E PRCD PRKAA1 PRKCZ PROCA1
PRPF3 PRRT3 PRRT4 PRSS23 PSMD5 PTPRU RAB15 RAB29 RAB36 RAB38 RABEPK RBP7 RDH11 REM2 RHOT1 RNF157 RNF207 RNFT2 RNPEP RUSF1 SACK1F SAMD3 SANBR SEC16B SEC22C
SEMA6A SEPTIN4 SERPINF1 SGK3 SH3TC2 SHD SIDT1 SIGLEC10 SIGLEC11 SIGLEC16 SLC22A1 SLC25A45 SLC44A2 SLC49A3 SLC4A8 SLC5A2 SLC5A9 SLC6A16 SLC9B2 SNPH SNTA1 SORCS3 SP140 SP140L SPATA20
SRP9 STARD7 STK32C STK36 STX6 SULT1B1 SUOX SUPT7L SYDE2 SYNGAP1 SYT2 SYTL1 TAF1D TAFAZZIN TBC1D32 TBCB TDRD1 TDRD9 TECR TEKTIP1 TESMIN THEM4 THEM6 TIA1 TIFA
TMEFF1 TMEM132D TMPRSS11B TNFAIP2 TNFRSF8 TNFSF10 TNNI3K TNNT1 TOGARAM2 TPP2 TPPP3 TRADD TRAF3IP3 TRAPPC14 TRIQK TRMT2B TRNT1 TRPV3 TRPV5 TTC9 TTF2 TTN TTYH2 TUBA1A TULP3
TXNDC12 TXNDC17 UPK3A USB1 USP33 USP43 USP46 VAMP1 VMP1 WNT1 WNT10B XRRA1 YJEFN3 ZDHHC2 ZFPM1 ZHX3 ZNF117 ZNF354B ZNF385A ZNF397 ZNF398 ZNF490 ZNF496 ZNF595 ZNF708
ZNF716 ZNF718 ZNF726 ZNF728 ZNF732 ZNF786 ZNF839 ZNF90
